Organism: Homo sapiens
Source: Harmonizome dataset GO Biological Process Annotations 2023
Set type: biological process
Association: gene-biological process associations from curated gene annotations
Measurement: association by literature curation

Genes (62):
MAVS, PLSCR1, N4BP1, HEXIM1, APOBEC3H, FAM111A, OAS1, MBL2, ISG20, RSAD2, ISG15, LTF, APOBEC3G, IFIT5, APOBEC3C, SRPK1, TRIM21, SHFL, TRIM14, BANF1, ILF3, TNF, TRIM6, PITX3, TRIM13,
APOBEC3F, OASL, IFNL3, ZNFX1, IFI16, TRIM62, TRIM27, PPIA, TRIM31, SRPK2, APOBEC3A, RNASEL, OAS2, TRIM11, IFIT1, TNIP1, PROX1, TRIM32, CCL5, MX1, BTBD17, OAS3, MID2, ZC3HAV1, EIF2AK2,
STAT1, IFITM2, IFITM1, APCS, ZFP36, LARP7, IFIH1, SLPI, IFITM3, UBP1, IFNB1, BST2

Set: negative regulation of viral process
Any process that stops, prevents, or reduces the frequency, rate or extent of a multi-organism process in which a virus is a participant. (Gene Ontology, GO_0048525)
Link: http://amigo.geneontology.org/amigo/term/GO_0048525
